KLRB1 (Homo sapiens): relations recorded in curated interaction databases

KLRB1 interacts with ABCB7 (BioGRID) [PMID 33961781]; ABCC1 (BioGRID) [PMID 33961781]; ADGRL1 (BioGRID) [PMID 33961781]; ARFGEF1 (BioGRID) [PMID 33961781]; ARFGEF2 (BioGRID) [PMID 33961781]; ARL5B (BioGRID) [PMID 33961781]; ARL8B (BioGRID) [PMID 33961781]; ATP12A (BioGRID) [PMID 33961781]; ATP2C1 (BioGRID) [PMID 33961781]; CANX (BioGRID) [PMID 33961781]; CDC45 (BioGRID) [PMID 33961781]; CEPT1 (BioGRID) [PMID 33961781]; CHEK2 (BioGRID) [PMID 33961781]; CLEC2D (IntAct/HPRD) [PMID 14990792, 21572041]; CLGN (BioGRID) [PMID 33961781]; CMTM8 (BioGRID) [PMID 33961781]; DHRS7B (BioGRID) [PMID 33961781]; ESYT2 (BioGRID) [PMID 33961781]; FANCI (BioGRID) [PMID 33961781]; FASTKD1 (BioGRID) [PMID 33961781]; GAS6 (BioGRID) [PMID 33961781]; GPX8 (BioGRID) [PMID 33961781]; HEATR6 (BioGRID) [PMID 33961781]; HKDC1 (BioGRID) [PMID 33961781]; HOXD12 (BioGRID) [PMID 33961781].
KLRB1 interacts with INTS4 (BioGRID) [PMID 33961781]; IPO13 (BioGRID) [PMID 33961781]; IRAK1 (BioGRID) [PMID 33961781]; KLHL22 (BioGRID) [PMID 33961781]; LMAN2L (BioGRID) [PMID 33961781]; MFSD3 (BioGRID) [PMID 33961781]; MROH1 (BioGRID) [PMID 33961781]; MT-ND5 (BioGRID) [PMID 33961781]; NTSR1 (BioGRID) [PMID 33961781]; PANK4 (BioGRID) [PMID 33961781]; PEX3 (BioGRID) [PMID 33961781]; PON2 (BioGRID) [PMID 33961781]; PSEN1 (BioGRID) [PMID 33961781]; PTPN6 (HPRD) [PMID 10229828]; RAB29 (BioGRID) [PMID 33961781]; RUSF1 (BioGRID) [PMID 33961781]; SFXN3 (BioGRID) [PMID 33961781]; SLC1A1 (BioGRID) [PMID 33961781]; SLC20A1 (BioGRID) [PMID 33961781]; SLC35E1 (BioGRID) [PMID 33961781]; SLC38A10 (BioGRID) [PMID 33961781]; SLC38A5 (BioGRID) [PMID 33961781]; SLC7A11 (BioGRID) [PMID 33961781]; SLC7A3 (BioGRID) [PMID 33961781]; SPNS1 (BioGRID) [PMID 33961781].
KLRB1 interacts with STARD3 (BioGRID) [PMID 33961781]; TAP2 (BioGRID) [PMID 33961781]; TARS2 (BioGRID) [PMID 33961781]; TGFBR1 (BioGRID) [PMID 33961781]; TUBA1A (BioGRID) [PMID 33961781]; UBR3 (BioGRID) [PMID 33961781].